# mmu-miR-340-3p

Organism: Mus musculus
Source: DIANA-TarBase v9

Targets supported by HITS-CLIP (80):
Arhgdib Atp6v1a Atxn7l3 BC005537 Blcap Canx Ccnl2 Cdc26 Chd8 Cldnd1 Clk2 Cnot2 Cs Csf1r Ddx5 Diaph2 Eif4e2 Eif4g1 Eprs1 Fndc3a Hip1 Hivep1 Hnrnpk Hnrnpul2 Hsp90ab1
Immt Inpp5d Iqgap2 Itprid2 Jarid2 Kat2a Klf13 Klhl5 Kmt2e Kpna4 Larp1 Lmtk2 Marf1 Mthfs Mthfsl Mycbp2 Myh9 Myo10 Nf1 Pced1a Pcm1 Pik3ap1 Ppp1r12a Rab8a Rabgap1
Rbms1 Rlim Rnf213 Sfpq Sh3bp5 Shprh Sik3 Slc12a7 Slf2 Snx29 Srrm2 Stk38 Strip1 Szrd1 Taok3 Trp53bp1 Trps1 Ttc3 Ubr3 Utrn Vegfb Vim Wdfy3 Wdr83 Zc3h15
Zcchc2 Zfhx2 Zfp292 Zfp36l1 Zfp710
